Organism: Homo sapiens
Source: Harmonizome dataset GO Molecular Function Annotations 2025
Set type: molecular function
Association: gene-molecular function associations from curated gene annotations
Measurement: association by literature curation

Genes (1055):
POU1F1, NR4A1, HOXD11, TGIF1, KLF6, ZNF573, SOX7, ZNF578, SP5, ZNF181, RXRA, NOBOX, NR4A2, RXRG, RAX, HIF1A, SOX8, ZNF429, ZBTB41, HOXA7, ZBTB7C, HOXA1, ZNF480, CTCF, MXD3,
CC2D1B, ZNF205, HMGA1, FOXD4L5, BRIP1, PHOX2B, SIX2, ZBTB24, HEY1, ZNF324, MSGN1, SCX, SRF, GTF2IRD1, SRY, PRRX2, ZNF254, JDP2, HOXA5, ZNF471, ZNF444, SMIM44, GZF1, TFCP2L1, FOXP2,
PPARD, ZNF253, MLXIPL, ZNF202, MYNN, ZBTB43, ZNF790, SOX18, ZNF865, GATA4, DHX36, FOXQ1, ZBTB22, THAP1, ZIC2, CREB3L1, EBF2, ZNF852, ZNF416, ZNF141, NFYB, NR1I2, ZNF880, ZNF761, CTCFL,
ZIC5, EBF1, ETV4, BSX, ZNF665, NACC2, LEF1, FOXO6, ZBTB32, SOX15, ZKSCAN1, ZNF397, FOXI3, ZNF777, NLRC5, FOXA3, ZBTB48, OTX2, E2F6, DUX4, TBX3, ZNF680, ZNF514, LOC122539214, HOXB6,
ZNF829, TAL2, ZBTB20, NR4A3, THRB, ZBTB33, BCL6B, TCF15, ZNF506, FOXL2, ZNF396, EGR1, VDR, IRF8, ZNF426, NOTO, NKX1-1, SKIL, WT1, NEUROG1, GATA1, ANHX, MEF2C, ZNF496, IRX4,
ZNF516, SP9, ZNF134, DPRX, SIX1, SATB2, PRDM5, TEAD4, HES6, MAFK, ZNF28, SP4, SOX13, GMEB1, PAX1, SOX3, NFIB, YY2, ZNF581, ZNF143, ZBTB1, NFATC4, ZNF528, ZKSCAN8, EVX2,
MYB, ZBTB7B, ATF3, ZNF524, FOXD4L6, DMRT1, TEAD1, ZBTB25, HOXC13, ASCL2, NEUROD1, ZNF324B, IKZF1, ZNF467, IRX1, ZNF577, ZNF160, FOXF2, HOXD3, HIVEP1, FOXB2, MYOD1, ZNF146, TFAP2C, PITX2,
PAX8, ZNF280D, RUNX3, ZIM3, ZNF212, PDHX, ZNF362, YY1, REL, ZNF607, ZNF586, ZNF333, NEUROG2, ZNF678, SREBF1, RUNX1, ZNF423, IRF9, ZNF418, NFIX, NKX6-3, HOXB7, ZNF611, NR1D2, ZNF213,
HSF4, DAND5, ZNF24, MNT, ZNF174, ZNF564, OLIG1, HOXC6, ZIC4, ZNF148, ZNF260, ZNF382, KLF16, PRDM4, STAT2, GATA3, NFKB2, GLI1, HLF, ZSCAN26, MAZ, SNAI1, ZNF501, NPAS4, DDIT3,
GATA6, BCL11A, GSX1, TBX10, SNAI3, HES4, HNF1A, FOXP1, NKX2-4, NR2C1, KLF10, FOSB, FOXE3, KDM6B, ZNF793, ZNF263, SPI1, ZSCAN4, ZNF816, KLF9, MEIS2, RFX7, RBMX, ZNF250, PLAGL1,
SMAD4, EGR2, DMRTC2, REST, ZNF670, IRF1, MAFA, ZNF154, BHLHE40, ZNF304, CREB3L2, STAT1, MITF, TBX15, RAX2, HIF3A, ZNF420, FOSL1, ZKSCAN3, DLX2, NR2F6, ZNF273, TFE3, KCNH8, SIX5,
ZNF286A, HINFP, HOXC9, RFX4, MYPOP, ZNF430, DMRTC1, ZNF716, EHF, NFE2, ZNF792, GLI2, NKX2-5, SOX17, PRDM16, HOXC4, SOX1, PLAG1, RFX8, INSM1, SOX5, ZFP42, IKZF2, GLIS1, ZNF354C,
ZNF275, ZNF135, ZNF628, PATZ1, USF2, ZFP2, EN2, ATOH1, PAX4, HOXD1, ATF6B, ETS2, EEF1D, NFATC1, EMX1, FOXK2, ZBTB34, GSC, RORB, TET3, CCAR1, RFX6, ZNF454, ZNF551, ZIK1,
POU5F1B, FOXA1, ZNF284, HOXB5, CEBPA, E2F3, CDX4, ZNF395, KLF8, PAX6, IKZF5, ZSCAN5A, MAF, RUVBL2, ZNF616, MAFG, EOMES, ZFPM1, ZNF419, ZFP28, MYBL1, POU4F1, FOXI2, ZBTB7A, ZBTB4,
RARB, HES3, FOXP3, ZNF219, HDAC5, POU2F2, ZNF704, ZNF660, IRF4, ZNF549, ELF4, NKX3-1, ZNF32, ZNF626, NEUROD2, ZNF630, SAFB, KDM6A, FOXE1, NR2E3, ZSCAN20, USF1, ZBTB11, FOXK1, ZNF821,
LRRFIP1, VAX1, IRX6, RBPJ, ATOH8, E4F1, CREB5, ESR1, ZNF479, ARGFX, SOX30, ZNF655, JUND, WIZ, HAND2, TP73, ZSCAN18, TBX6, ZNF232, TAL1, BHLHA15, POU3F3, NR3C2, VENTX, DMRTB1,
NKX2-8, ZNF583, UBP1, ATF6, FOXD4L4, PAX3, ZSCAN23, JUN, ZNF37A, BACH2, POU3F2, DMRT2, ZNF677, NTN3, ZNF66, SOX6, H2AZ1, ZNF883, ZNF217, ETV1, FOXO4, ESRRG, HOXC5, ZSCAN12, RFX5,
FOXJ3, LOC102724023, ZNF695, THRAP3, FOXD3, FOXO3B, OVOL2, TCF7L1, ZNF853, ZNF784, ZNF383, ZNF486, E2F4, SPIB, SOX4, ZNF648, MESP2, ZBTB26, NFIA, PRRX1, ZNF740, EGR4, EBF4, ZNF888, HOXA9,
ZNF483, SIX6, HOXB1, ZNF597, ZNF236, ZNF76, FOXD4, ZNF837, SMAD1, TFEC, ZNF302, ZNF287, POU3F1, SIX4, ONECUT1, FIGLA, PPARA, ZNF461, ZNF571, HOXC10, LYL1, ZNF322, NR1D1, HES2, HELT,
ZNF335, ZNF502, AHR, PER1, NACC1, HOXD9, HEYL, ZNF621, CEBPG, FOXF1, NANOG, SOX21, ZNF714, GDNF, NKX2-6, ZNF257, MEOX1, ZNF565, ASCL1, FOXD4L1, ZNF34, ZNF221, ZNF735, ZNF239, E2F8,
SP3, ZNF93, NKX6-1, ZNF30, SMAD5, SMAD2, XBP1, KLF15, ZNF485, ZNF543, GRHL1, ELOF1, ONECUT3, DMTF1, ZNF138, POU4F3, SLC25A37, ZNF649, ZNF446, IRF6, ZNF347, CREB3L3, ZNF490, ZNF572, GFI1B,
HES7, IRF7, NR2F2, STAT4, PASD1, DLX1, BATF3, DLX4, ZSCAN5B, MYCN, ZNF296, ZNF676, ZBTB9, FOXC2, NKX1-2, HIVEP3, ZNF805, ZNF497, ESRRB, NSD1, NR2E1, ZBTB14, KLF4, CREM, ZNF8,
TFAP2A, ZNF519, FOXO3, ZBTB17, ZNF117, PAX7, HDAC6, SARS1, BHLHE23, SP8, LNC-LBCS, OVOL1, TP53, ZNF280A, ZNF251, SNAPC4, ZNF415, NANOGP8, NR1I3, DACH1, TBXT, PAX9, TET1, ZNF575, DMRTA2,
ZNF500, MIA3, ZNF189, ZNF345, SIX3, SOX10, POU2F3, ZNF595, ZNF90, ZBED1, GCM1, NFE2L1, ZNF776, ZNF765, ZNF775, ZNF211, ZNF766, H3-3B, ZSCAN30, HOXB9, MAFB, RUNX2, ZNF83, GATA5, CALCOCO1,
HOXA6, ZKSCAN7, OVOL3, ZNF835, DACH2, PROX2, MXD1, MYF5, ZSCAN10, ZNF667, FOXA2, E2F1, ZNF689, RELA, ZNF320, ZFHX3, KLF14, ZNF256, NFAT5, MAFF, BCL11B, TEAD2, ZNF311, FOSL2, ZNF215,
WBP2, NR1H3, ONECUT2, ZBTB45, OTX1, MEOX2, HSF2, HOXA4, ZNF460, RBAK-RBAKDN, GABPA, CPHXL2, ZFHX2, CEBPE, ZNF341, STAT3, FEZF1, SKOR2, MAX, ZNF81, NR1H2, MYBL2, STAT6, PROP1, CREB1,
ETS1, HOXA3, ZNF75D, RXRB, UTY, RFX2, NKX3-2, RORC, IKZF3, CCDC169-SOHLH2, NR2C2, ZSCAN16, ZBTB37, ST18, DLX5, NKRF, ZNF707, ZNF580, FOXI1, ZNF724, SP6, ZNF358, POU4F2, MESP1, SCRT1,
ZNF679, GRHL3, MIXL1, NRF1, ZNF613, SOX14, MYOG, ZFP14, SP7, NR3C1, NEUROG3, ZNF534, SOX12, KLF17, THRA, PAX2, AREG, ZKSCAN2, ZNF121, GLI3, POU5F1, ZNF547, ZNF664, ZNF774, MYC,
THAP11, GCM2, ZNF548, ZSCAN21, ZNF546, DNMT3A, ZNF366, ZSCAN5C, MLXIP, BHLHE22, DMRTA1, HSF1, TRIM24, ZSCAN25, GLI4, ZNF184, TBX5, MEF2A, CEBPD, ZNF701, TCF12, ZNF562, NR2F1, ZNF527, HIVEP2,
ZNF492, GFI1, MXI1, MKX, ZNF683, ZNF584, HOXD10, ZNF114, ZNF773, MGA, ZFP1, ZNF699, HOXA2, ZFX, ZNF334, PGR, ZBTB16, ZNF710, HHEX, RARA, ZFY, NR6A1, ZNF530, TBX1, FOS,
SKOR1, PRDM15, ZNF789, PITX1, ZNF136, SOX11, TFCP2, MED8, NEUROD4, EMX2, POU3F4, ZNF85, PITX3, TBX2, KLF18, IRX3, NKX2-2, BATF, ISL1, HOXA11, ZNF610, ZNF165, EBF3, DLX6, HNF4G,
RNASEH2A, ZNF730, CLOCK, SOX9, ZNF18, BCL6, CRX, ZNF567, ZNF17, FOXD2, ZNF331, FOXO1, TBX21, KCNIP3, ZBTB38, ARX, ZEB2, ZNF780B, FOXL3, ESR2, HDX, MYCL, ZNF552, ELK4, ZNF367,
FOXD4L3, EGR3, ZNF281, ZNF879, ATOH7, NKX6-2, RBPJL, IRX2, HIC2, ZNF449, NPAS2, FOXB1, MZF1, HOXB13, ZBTB2, STAT5A, NFKB1, LITAF, RREB1, POU6F1, NHLH1, DHX9, NFE2L3, KLF12, INSM2,
HOXB3, HOXB4, FOXL1, HOXA10, ZFP30, ZNF470, ZSCAN29, ZSCAN1, POU2F1, KLF1, ZNF431, KLF5, MEF2B, ZNF317, PEDS1, ZBTB49, MEF2D, RORA, HOXA13, ZNF570, FOXD1, IRF2, ZNF98, ZNF646, NFYA,
ZFP92, TEAD3, HESX1, NTN1, ZNF711, LEUTX, ZNF681, GATA2, HOXB2, ZNF624, ZNF713, ZNF410, ZNF718, DSCAM, RELB, ZNF691, ZNF12, ZBTB12, HEY2, ZNF692, PROX1, MXD4, KLF11, ZGPAT, BHLHE41,
ZSCAN22, TPRX2, PAX5, SNAPC3, NRL, FOXS1, GLIS2, ZNF623, ZNF587, NFYC, ZNF813, SMAD3, HDAC1, KLF2, ATF7, ZFP82, ZNF746, SP2, ESRRA, NHLH2, ERG, ZNF860, ZNF283, POU6F2, EN1,
ZBTB35, SMAD9, TCFL5, SOX2, ZNF569, ZNF644, ZNF394, CIART, TFAP2B, MTA1, TBX4, TFEB, ZSCAN32, ZNF772, ARNT2, ZNF280B, CEBPB, ZNF140, KLF7, ZNF417, CPHXL, OGG1, ZNF300, ZNF195, ZKSCAN5,
MECOM, FOXJ2, TBX19, CREB3L4, ZIC3, ZNF675, ZNF329, ZBTB8A, HDAC4, ZNF132, ZNF763, TBR1, NRIP1, NR1H4, CC2D1A, ZNF736, HMGA2, RFX1, BPTF, ZNF74, ZNF92, ZNF639, ZBTB6, FOXJ1, NEUROD6,
TEF, HNRNPU, ZNF750, ZEB1, NKX2-3, E2F2, PRMT5, NFATC3, EVX1, SKI, CDX1, ZBTB39, TCF21, ZNF354A, PPARG, DMRT3, KLF13, OLIG2, ZNF568, HNF1B, BMAL2, ZNF732, ZNF350, ZFAT, POU5F2,
CDX2, E2F5, MYF6, TBX20, ZNF16, ZKSCAN4, HOXD13, ZNF723, ATF4, NR5A2, OLIG3, STAT5B, NKX2-1, HSD17B4, GLIS3, GRHL2, TP63, HOXC11, ZNF780A, NFIL3, HES5, BMAL1, HAND1, SATB1, TBX18,
HOXD4, VAX2, FOXC1, IKZF4, PRDM11, TCF7L2, ZNF727, IRF5, E2F7, ZNF280C, IRX5, ZFHX4, TFAP4, SCRT2, NFE2L2, RARG, NR5A1, GMEB2, TCF7, ZNF892, ZNF23, RFX3, ZNF662, FOXP4, NFATC2,
ZNF274, ZNF540, BATF2, GSC2, SLC2A4RG, ZNF671, TWIST1, ZNF354B, ZNF100, ZNF682, ZSCAN9, TBX22, IRF3, MUC1, SREBF2, ZIC1, HBP1, ZNF536, ZNF737, ZNF728, PRDM1, MYT1, ZNF71, SNAI2, ZNF697,
DLX3, ZNF561, TOP1, ZNF7, KLF3

Gene list: RNA polymerase II cis-regulatory region sequence-specific DNA binding
Link: http://amigo.geneontology.org/amigo/term/GO:0000978
